Adult CLN5 disease
Homo sapiens, Orphanet rare diseases and associated genes

Identifier: ORPHA:699812
Parent terms: is a CLN5 disease

Associated genes (1):
- CLN5 (CLN5 lysosomal BMP synthase): disease-causing germline mutation(s), PMID:2412666 PMID:34733232 PMID:34684815
